Organism: Homo sapiens
Source: Harmonizome dataset TISSUES Text-mining Tissue Protein Expression Evidence Scores
Set type: tissue
Association: protein-tissue associations from automated text-mining of biomedical literature
Measurement: association by text-mining

Genes (403):
NPHS1, NPHS2, SYNPO, CD2AP, ACTN4, KIRREL1, WT1, TRPC6, PTPRO, ALB, PLA2R1, MPV17, LRP2, PTPRU, PODXL, TJP1, LMX1B, ILK, PLCE1, SMPDL3B, RARA, CR1, INF2, MYH9, APOL1,
VEGFA, CMIP, DDN, FN1, COL4A3, ACE, KIRREL2, TGFB1, TNS2, CCN2, MYO1E, MTOR, PDPN, PLEKHH2, PAX2, NR3C2, COL4A4, MME, RAC1, EZR, RAC3, GLA, GLCCI1, COL4A5, ATP6AP2,
DAG1, FYN, AKT1, REN, NES, WTIP, THY1, KIRREL3, ENPEP, STOM, FLT1, SDK1, CLIC5, NOX4, BMP7, NCK1, AGT, ANGPT1, IGSF5, LAMA5, CASP3, CCNI, SMAD2, CRIM1, VDR,
SRC, CD79A, CLEC1B, IQGAP1, DECR1, UBC, FCGRT, CTSL, PLA2G1B, WDR37, RPS27A, TRPC5, ANXA7, CCL2, CD151, COQ6, SEMA3A, ITGA3, UBB, PDSS2, CABIN1, CUBN, S100A4, PCNA, CDC42,
AGER, LAMB2, RALGPS1, CLDN1, NRP1, CLDN7, OLFML2A, TLE4, VCL, SDC4, MAFB, MAGI2, TMEM60, COQ8B, INS, ZHX1, FTH1, EDA, CTTN, HBEGF, NOTCH1, FRAS1, ANGPTL3, SGK1, ACE2,
WDR83, BASP1, ANGPTL4, HIKESHI, ARGLU1, PARVA, CDK5, FTL, TCF21, CD24, DICER1, NOTCH2NLA, NOTCH2, SMAD7, CNDP1, CD68, RBPJ, SNRPB2, DES, PLXNA1, ARHGDIA, MAGI1, EHD3, SIRT1, AGTR1,
MAPK1, CDKN1B, ZHX3, DGKE, MAF1, MMP9, COL22A1, TTC21B, HLA-DQA2, TRPC1, HLA-DQA1, EGLN3, SIX2, HPSE, CDKN1C, DDIT3, FMN1, CFL1, BAX, PPARG, SOD2, AMN, FOXC1, SALL1, IL36A,
SMAD3, DNM2, DDR1, NHERF2, TINAG, JAG1, KANK2, ARL4C, AKR1B1, CCR2, NLRP3, PIK3C3, SERPINE1, GABRR2, SQOR, NFAT5, RCC1, SDK2, HBA1, ZEB2, GPR137B, SPP1, NPPA, SH2D4A, SMURF1,
MPPED2, KCNMA1, HBA2, SOSTDC1, UBE2J1, DNTT, SH2D5, PAXIP1, AKAP6, CD80, FBXL20, TRPC3, NID1, KCTD7, NOX1, TFCP2L1, VMAC, MECOM, ACTB, SPSB4, GNE, BDKRB2, TRPM6, PXN, KLF10,
SV2B, MMP2, ANGPT2, SYNJ1, ACTG1, MSN, TNF, CTXN1, RAB3A, PPP1R8, MIR190A, RELA, PTGS2, BGN, CARD17P, STK25, DPP4, CD44, C2, PLAU, MYO1C, STXBP4, RDX, CD74, GC,
UBE2Q2, CD55, CXCL16, TFDP2, FOXC2, CCND1, FOXD2, SMAD6, NR1H4, STAT3, ARHGAP24, MYOC, ZNF354B, GLB1, CYBA, KCNA7, SEPTIN7, CASK, HSPB1, SYT17, SOX12, EDNRA, APOL2, FREM3, THBS1,
WDR72, PARD6A, PDGFB, CFH, MIRLET7A3, LAMP2, KIF23, SH3GL3, VASH1, CXCL10, GFAP, TAGLN, PROM1, CTNND1, LIMS2, HSP90B1, SH3GL2, MMP12, LIMS3, EDN1, TGFBR1, LGALS14, CDH1, DUOX2, DUOX1,
CST3, ADAM10, CXCL12, CD34, PTPN12, TNFRSF12A, INSR, HMOX1, FAT1, CDK12, NMT1, NOSTRIN, HOXD11, NTRK3, GDNF, EIF2AK3, PTPN14, KNG1, COQ7, LRRC7, TWSG1, HSPA4L, CAT, TRPM7, SREBF2,
OSGEP, EHD4, OSR1, TXNIP, CFHR5, SULF1, INSIG1, AQP1, DCN, RBBP7, TRPC4, SYNPO2, EFNB1, EVL, AMOTL1, GJA1, CD59, VEGFC, TNS3, NOS3, ICAM1, EPOR, AMPD2, YWHAB, CLDN16,
HIF1AN, MN1, ROCK1P1, ADAMTS13, COQ2, F8A1, F8A2, SCEL, OLFM1, MAPK14, PGC, MAP4, ITGA1, VHL, PTPN1, BECN1, FREM2, SMARCAL1, PODN, INPPL1, SMARCD3, SLC6A13, BCAS3, TIPE2, EPAS1,
HSPA5, CMA1, ARPP21, VANGL2, TNS4, FGF2, SALL2, PTPN11, NLRP12, GPC5, DDX1, PARVB, AQP2, HAT1, CLINT1, F8, PTGER1, MIR217, VWF, DKK1, RNASEH2A, PDGFD, BCL2, ROCK1, ACTR3,
LCN2, PIP5K1B, CUX1

Gene set: podocyte
A modified epithelial cell of the capsular epithelium of the renal glomerulus, having a small perikaryon and a number of primary and secondary footlike radiating processes (pedicels) that interdigitate with those of other podocytes and embrace the basal lamina of glomerular capillaries. (BRENDA Tissue and Enzyme Source Ontology, BTO_0002295)
